Phenotype: small thymus medulla
Species: Mus musculus
Database: Mouse Genome Informatics, Mammalian Phenotype annotations of single-gene genotypes
Description: decreased size of the inner area of thymus lobules
Identifier: MP:0013588
Synonyms: decreased thymic medulla area; decreased thymus medulla area; reduced thymic medulla area; reduced thymus medulla area
Parent terms: is a abnormal thymus medulla morphology

Genes whose perturbation gives this phenotype (10):
- Cd247 (CD247 antigen): Cd247<tm1Mhu>/Cd247<tm1Mhu> PMID:8223495; Cd247<tm1Tks>/Cd247<tm1Tks> PMID:8223445
- Tnfsf11 (tumor necrosis factor (ligand) superfamily, member 11): Tnfsf11<tm1Ywc>/Tnfsf11<tm1Ywc> PMID:22836362
- Ltbr (lymphotoxin B receptor): Ltbr<tm1Mmat>/Ltbr<tm1Mmat> PMID:21441458
- Ccl21a (C-C motif chemokine ligand 21 (serine)): plt/plt PMID:15302902; Ccl21a<tm1Yout>/Ccl21a<tm1Yout> PMID:28611158
- Lta (lymphotoxin A): Lta<tm1Dch>/Lta<tm1Dch> PMID:21441458
- Ccr7 (C-C motif chemokine receptor 7): Ccr7<tm1Rfor>/Ccr7<tm1Rfor> PMID:15302902
- Jak3 (Janus kinase 3): Jak3<tm1Tks>/Jak3<tm1Tks> PMID:8777722
- Tespa1 (thymocyte expressed, positive selection associated 1): Tespa1<tm1Smoc>/Tespa1<tm1Smoc> PMID:22561606
- Themis (thymocyte selection associated): Themis<Spotr>/Themis<Spotr> PMID:19620281
- Cacybp (calcyclin binding protein): Cacybp<GT(OST39970)Lex>/Cacybp<GT(OST39970)Lex> PMID:16413921
